short fibula
Mus musculus, Mouse Genome Informatics, Mammalian Phenotype annotations of single-gene genotypes

reduced length of the lateral and smaller of bone of the lower leg

Identifier: MP:0002765
Synonyms: decreased fibula length
Parent terms: is a abnormal fibula morphology; is a decreased length of long bones

Genes whose perturbation gives this phenotype (23):
- Gy (gyro deletion region): Gy/Y PMID:15029877
- Ihh (Indian hedgehog): Ihh<tm1Amc>/Ihh<tm1Amc> PMID:11748145
- Nppc (natriuretic peptide type C): Nppc<lbab>/Nppc<lbab>
- Lnpk (lunapark, ER junction formation factor): Lnpk<Ul>/Lnpk<+> PMID:2338491; Lnpk<Ul>/Lnpk<Ul> PMID:8978061
- Vkorc1 (vitamin K epoxide reductase complex, subunit 1): Vkorc1<tm1.1Jobg>/Vkorc1<tm1.1Jobg> PMID:19492146
- Gdf5 (growth differentiation factor 5): Gdf5<brp>/Gdf5<brp> PMID:908358; Gdf5<bp-H>/Gdf5<bp-H> PMID:5949834
- Gpc6 (glypican 6): Gpc6<tm1Lex>/Gpc6<tm1Lex> PMID:28696225
- Gli3 (GLI-Kruppel family member GLI3): Gli3<Pdn>/Gli3<Pdn> PMID:7202526
- Evc2 (EvC ciliary complex subunit 2): Evc2<tm1.1Mis>/Evc2<tm1.1Mis> PMID:26219237
- Ror2 (receptor tyrosine kinase-like orphan receptor 2): Ror2<tm1Gdy>/Ror2<tm1Gdy> PMID:10700181
- Rspo2 (R-spondin 2): Rspo2<tm1Nuv>/Rspo2<tm1Nuv> PMID:17904116
- Gli2 (GLI-Kruppel family member GLI2): Gli2<tm1Alj>/Gli2<tm1Alj> PMID:9006072
- Rgsc216: Rgsc216/Rgsc216<+>
- Phex (phosphate regulating endopeptidase homolog, X-linked): Phex<Hyp-2J>/Y PMID:15029877; Phex<Hyp-Duk>/Y PMID:15029877; Phex<Hyp>/Y PMID:15029877; 2 more
- Wnt7a (WNT family member 7A): Wnt7a<px>/Wnt7a<px>
- Col2a1 (collagen, type II, alpha 1): Col2a1<mc13>/Col2a1<mc13> PMID:25541700
- Prrx1 (paired related homeobox 1): Prrx1<tm1Tex>/Prrx1<tm1Tex> PMID:7758948
- Bpnt2 (3'(2'), 5'-bisphosphate nucleotidase 2): Bpnt2<tm1.2Aros>/Bpnt2<tm1.2Aros> PMID:30865697
- Smoc1 (SPARC related modular calcium binding 1): Smoc1<Tn(sb-lacZ,GFP)IR3.PV384Jtak>/Smoc1<Tn(sb-lacZ,GFP)IR3.PV384Jtak> PMID:21194678
- Fgf9 (fibroblast growth factor 9): Fgf9<Eks>/Fgf9<Eks> PMID:12140681
- Ryk (receptor-like tyrosine kinase): Ryk<tm1Stac>/Ryk<tm1Stac> PMID:10932185
- Ift172 (intraflagellar transport 172): Ift172<avc1>/Ift172<avc1> PMID:21653639
- tch (tich): tch/tch PMID:2040451
